Organism: Rattus norvegicus
Source: Rat Genome Database disease ontology annotations
Evidence codes: ISO sequence orthology

Genes annotated directly (1):
- Fancg: ISO from OMIM; ISO from ClinVar PMID:09806548

Disease: Fanconi anemia complementation group G
A Fanconi anemia that has material basis in homozygous or compound heterozygous mutation in the XRCC9 gene on chromosome 9p13.
Identifier: DOID:0111086
Synonyms: FANCG; FANCG-related disorder
Parent terms: is a monogenic disease; is a Fanconi anemia
